L-tyrosine:2-oxoglutarate aminotransferase activity (GO:0004838)
Rattus norvegicus, miEAA, GO Annotations indirect mature

microRNAs (1):
rno-miR-133a-3p
